# CACUCUC

Organism: Homo sapiens
Source: miEAA, miRBase Seed family mature

microRNAs (1):
- hsa-miR-4639-3p
